Posterior rib cupping
Homo sapiens, Human Phenotype Ontology gene annotations

Wide, concave posterior rib end.

Identifier: HP:0000922
Synonyms: Anterior and posterior rib cupping
Parent terms: is a Cupped ribs

Genes with this phenotype in their diseases (5):
- BGN (biglycan): X-linked spondyloepimetaphyseal dysplasia (OMIM:300106)
- COL11A1 (collagen type XI alpha 1 chain): fibrochondrogenesis 1 (OMIM:228520)
- DDR2 (discoidin domain receptor tyrosine kinase 2): spondyloepimetaphyseal dysplasia-short limb-abnormal calcification syndrome (OMIM:271665)
- INPPL1 (inositol polyphosphate phosphatase like 1): opsismodysplasia (OMIM:258480)
- MATN3 (matrilin 3): spondyloepimetaphyseal dysplasia, matrilin-3 type (OMIM:608728)
